Organism: Mus musculus
Source: PanglaoDB
Organ: Heart
Germ layer: Mesoderm

Other markers (3):
Kcnk3 Gja5 Gjc1

Cell type: His bundle cells
